# THAP9 (THAP domain containing 9)

Organism: Homo sapiens
Source: ChEA3 tissue library, fibroblast
Content: genes co-expressed with the factor in samples of this tissue

Co-expressed genes (300):
ZNF253, GNG4, KNOP1, BCLAF3, RP11-143H17.1, CA14, NDUFA7, ZNF430, FTHL18P, SLC27A5, AC005176.2, ARID3B, ELOCP33, GCNT2, SACK1F, ARHGAP8, JMJD1C, RAB11FIP4, NSUN3, CORO2A, RP11-455G16.1, SIRPB2, PDCD6IPP2, ADGRV1, ZNF525,
DNAJA1P6, ZFP42, SLFN13, AGMAT, TLCD3B, SINHCAF, CIBAR1P2, RP11-290P14.2, ZSCAN2, NANOG, VASH2, GABRB3, ABCG5, ZNF724, LRIG2, LCK, ATCAY, AP006285.1, AP006285.2, ZNF813, PTCD3, CXADR, WNK3, RP4-701O16.5, PCDH11X,
DYDC1, SULT2A1, TSEN2, AK7, ZNF572, AL354828.2, MYO5C, POLR3G, FGFR2, PCF11, IHO1, ODAPH, FAM169A, ZNF681, QPCTL, F11R, TMEM213, STAP2, ELF3, TMPRSS4, LINC02210, CRIP3, P2RY1, L1TD1, JAKMIP3,
LIN28A, LIN28B, DCP2, CCNB1IP1, SET, SCG3, CECR2, AASS, RNF125, ZNF121, PAIP2B, SALL4, PAPOLG, RP11-169L17.3, USP44, LTB4R2, TERF1, TUNAR, MYCN, NSMCE1, CD24, PREX2, SPDYE10, IGF2BP1, RBM47,
TEX11, EI24, MTF2, RP11-568K15.1, TRIM24, MTERF4, GRTP1, IGF2BP3, ESRP1, PPP1R14D, MTND4P30, ELOVL5, CCDC88C, STK26, ALDH16A1, ZNF826P, ACAP1, SYNE4, ZNF738, SORL1, PIM2, CRIPTO, TRIM71, FBXL18, AIF1L,
ADAM1B, TC2N, SALL2, IQGAP2, SPDYE11, TET1, IGDCC3, AKR1A1, TMEM170A, TMC4, JARID2, RP5-862P8.2, PLCXD1, CDH7, FHDC1, KIF21B, USP28, FZD3, OCLN, MAL2, TLR5, EPHA1, PGBD5, BNIP3P9, FLJ42102,
KDM2B, HMGN3, GPR63, RP11-691N7.6, ZNF850, CRLF3, CAMKV, FLVCR1, AC092106.1, PLEKHH1, ZNF431, ADD2, POU2F1, ANKRD18CP, PLEKHG4B, AL353898.1, INTS2, KLB, PRKX, CTNNA2, PLEKHG6, PIF1, KDF1, ADH4, AP1M2,
ZNF519, INAVA, BEND4, ESCO1, SLC39A10, KIAA1143, JADE1, SOCS7, CHRNA5, IGSF1, PDE3B, GRID2, FITM2, VRTN, ACVR2B, GINS1, TTYH1, PCDHA10, SNRPN, B3GAT1, SPDYE9, KRT19P3, ELAVL2, CHD7, KLHL23,
N4BP3, KLKB1, ITGA2B, FHIP1A, AGTPBP1, TMEM51, MLXIPL, KANSL1L, ZNF674, VWDE, IL17RD, TAFA4, TMEM125, SCN1A, PROKR1, STRBP, ATP1A4, HLA-DOA, ZNF254, GLDC, TUBB2B, MBTD1, HOOK1, GNAL, ZNF486,
CCDC150, PKIB, MPV17L, APELA, GRK3, LDHB, ZNF195, ZNF74, TCERG1, CYB5R2, ZNF204P, SLC35D1, RDH13, PHC1, NPM1, ARFGEF3, CXorf65, ZNF714, MYLK3, CTPS2, DHTKD1, CBLC, HSCB, DPPA2, PRKCQ,
PRR14L, GULP1, LONRF1, CTD-3105H18.14, ABI2, PPAT, HTR2C, BICDL1, NKAIN1, NLRP2, SYT13, RP11-10L12.2, CBX2, GNRHR2, LY9, TEX15, SEPHS1, RIMS4, PCDHA9, N4BP2, G3BP1, RNFT2, RP11-270M14.1, DENND1C, RSBN1,
DSC2, DCDC1, LLGL2, AGPAT5, CERS4, CACNA1B, CNMD, ZNF138, CYP1A2, NASP, ZNF107, FGFR4, SECISBP2, DGKA, CHEK2, ZNF678, PROM1, RPL39L, TPTEP1, AC009967.3, AC016712.1, MAP7, NPAT, PTBP2, C1orf210
